Organism: Homo sapiens
Source: Harmonizome dataset Pathway Commons Protein-Protein Interactions
Set type: interacting protein
Association: protein-protein associations from low-throughput or high-throughput protein-protein interaction data
Measurement: association by data aggregation

Genes (225):
ABCD3 ABCE1 ACADM ACTA2 ACTG2 AFG3L2 AGPS ALDH3A2 AMBRA1 ARHGEF2 ATAD1 ATP5F1A ATXN2L BSG CCT2 CCT4 CCT5 CCT6A CCT7 CCT8 CKAP4 CKB CNOT1 CNP DCTN1
DDX21 DDX6 DHRS4 DHX9 DNM1L DNM2 DYNC1H1 DYNC2LI1 EEF1A1 EEF1A1P5 ENO1 FAR1 FAU GAPDH GLI1 GLI2 GLI3 GNB2 GNPAT GRPEL1 H1-10 H2AC12 H2AC13 H2AC14 H2AC19
H2AC20 H2AC25 H2AC4 H2AC6 H2AC7 H2AJ H2BC11 H2BC12 H2BC12L H2BC13 H2BC14 H2BC15 H2BC17 H2BC18 H2BC21 H2BC26 H2BC3 H2BC5 H2BC7 H2BC9 H3-3A H3-4 H3C15 H3C2 H4C6
HLA-DPA1 HLA-DPB1 HLA-DQA1 HLA-DQA2 HLA-DQB1 HLA-DQB2 HLA-DRA HLA-DRB1 HLA-DRB3 HLA-DRB4 HLA-DRB5 HNRNPA1 HNRNPF HNRNPH1 HNRNPH2 HNRNPR HNRNPU HSD17B4 HSP90AB1 HSPD1 HUWE1 IGF2BP1 IGF2R IMPDH2 IPO5
IQGAP1 IQGAP2 KIF11 LDHA LDHB LRPPRC LUC7L MAP2K2 MCCC1 MCCC2 MOV10 MTHFD1L MYBBP1A NPM1 NUCLEOLIN NUP205 PABPC1 PAXIP1 PCCA PCCB PCMT1 PEX1 PEX10 PEX13 PEX14
PEX16 PEX19 PEX2 PEX3 PEX5 PHB2 POTEE POTEF PPIA RPL10A RPL11 RPL12 RPL13A RPL13AP3 RPL14 RPL15 RPL17 RPL18 RPL18A RPL19 RPL21 RPL22 RPL23 RPL23A RPL24
RPL26 RPL26L1 RPL27 RPL27A RPL28 RPL3 RPL30 RPL31 RPL32 RPL34 RPL35 RPL35A RPL36 RPL36A RPL36AL RPL37A RPL4 RPL5 RPL6 RPL7 RPL7A RPL8 RPLP0 RPLP1 RPS10
RPS11 RPS12 RPS13 RPS15A RPS18 RPS19 RPS2 RPS20 RPS23 RPS24 RPS26 RPS3 RPS3A RPS4X RPS5 RPS6 RPS7 RPS8 RPS9 RPSA SLC1A5 SLC25A13 SRP9 SRPRB SRSF4
SRSF5 SRSF6 STAU1 SUFU TCP1 TCP11L1 TTC1 TUBA1A TUBA1B TUBA1C TUBA4A TUBB TUBB2A TUBB2B TUBB3 TUBB4A TUBB4B TUBB6 TUBB8 TUBG2 UBC UMPS USP50 YBX1 YBX3

Gene list: DYNC2H1
dynein, cytoplasmic 2, heavy chain 1. This gene encodes a large cytoplasmic dynein protein that is involved in retrograde transport in the cilium and has a role in intraflagellar transport, a process required for ciliary/flagellar assembly. Mutations in this gene cause a heterogeneous spectrum of conditions related to altered primary cilium function and often involve polydactyly, abnormal skeletogenesis, and polycystic kidneys. Alternative splicing results in multiple transcript variants encoding distinct proteins. [provided by RefSeq, Jan 2010] (NCBI Entrez Gene Database, 79659)
Link: http://www.ncbi.nlm.nih.gov/gene/79659
